Organism: Homo sapiens
Source: ChEA3 tissue library, brain
Content: genes co-expressed with the factor in samples of this tissue

Co-expressed genes (300):
SUPT4H1P2, RP11-362B23.1, RP11-495P10.4, SLC17A1, RPS17P11, RP5-947P14.2, ERHP2, RP11-278L15.7, NXNP1, RP11-570J4.2, FTHL17, MC4R, BTF3P14, RSL24D1P4, TSPY8, ATXN3L, KRT18P25, USP9YP2, RPL23AP44, CICP11, AC104843.4, OACYLP, SPATA31E1, RP11-301M17.2, CCDC185,
SPMIP10, RP11-107C16.2, ZNF705B, AC079809.2, SAA4, AC008132.14, RP11-630D6.1, GPATCH2, NRIP3, SSU72L3, SAR1A, CTSL3P, ACTA1, KLF4P1, FHIP1A, TRIM50, NOS2, ACTN3, CCNHP1, CFL1P5, SHISA2, ZNF311, SALL4, KCNJ13, RP4-735N21.1,
CXADR, MTND5P31, ZIC2, BNIP3P9, XXCOS-LUCA11.5, NR6A1, BCO1, FILIP1, RP11-1275J23.3, ARRDC3, YRDCP1, PDCL3P4, RP3-388M5.8, EIF2S3, C8B, GS1-542M4.3, TRA2A, RP11-533K9.3, PTBP2, TAF7L, OTX2, PSG7, ZNF177, AC011513.3, PIP5K1P2,
OR11K1P, ZNF709, MAP1LC3C, CTC-518B2.8, SOCS5P3, PTGES3P4, MUC22, CTC-398G3.1, RPL3, MYL6P5, SKIDA1, RP11-744H18.1, HSP90AB1, RP11-85G20.2, KRT18P65, MTCYBP3, RP11-298A10.1, RP11-120I21.3, ADAD1, DNM1P28, SINHCAF, MTND2P24, RP11-380I10.3, UBE2D3P4, RP3-407E4.3,
CICP1, ACKR4, ZFHX4, PARD6B, FABP3P2, RP11-85D18.1, SKIL, HSPE1P3, RP11-885B4.2, AC010240.2, CALML6, TMPRSS5, SUMO2P3, LRATD1, RP11-115A15.2, RPL23AP90, ADAMTS20, CHCHD3P2, PDCD4, OR7E12P, UGT3A1, TCP11L2, TBC1D32, ADAM20P1, CFL1P6,
HNF1B, RP11-466J24.1, RP11-350D17.3, AC096949.1, TEKT2, CFAP45, RP11-295B17.6, EYA3, GHRHR, EIF3E, HEPH, RP11-350G8.4, RP11-583F24.7, ACSM1, OR3D1P, SNRPFP1, IFNA5, ENPP7P10, RP11-757C15.4, RP11-204E4.4, RPL7P58, CTNNBL1, WEE2, PABPC1P9, ANP32E,
BAG4, KRT17P8, DCUN1D4, GPC3, IAH1, PNLIPRP2, RP11-213G2.5, CRIPTOP7, RP11-321E2.8, BDH2P1, SPATA31E3P, SCUBE3, FAM8A6P, AC139143.2, ARHGAP42P1, RP11-397P13.7, DERL2, MFAP2, QRICH1, OCLN, AC008746.5, NARS2, MYO5C, RPL31P41, RPL7,
CYCSP51, NUDT16L2P, NLRP2, LRRC9, KRABD1, SLFN13, RP11-108M9.5, SPTLC1, OVOL2, TMEM209, PIAS3, MTND2P5, FEZF1, CNN2P4, TAF9B, ZNF663P, TSTD1, TCEA1P1, SGCE, PSMB1, GOLPH3L, PRDX4P1, OR10V2P, GPRC6A, PVRIG2P,
FASTKD3, PAMR1, SULT1C4, STK17B, RTL10, TLE3, RPL5P16, NR5A1, RP11-639F1.3, CDH9, SRP9, TSPAN6, RP1-66C13.4, RP1-34B20.4, HMGCLL1, SET, RP1-72A23.3, ZNF433, GSTP1, RP11-697E2.9, TULP1, SIN3A, TMEM39A, RSPO2, TRIM49D2,
TRIM26, CHP1, OR6F1, AGO1, CSNK1A1, MIER1, AC017083.2, RP11-572P18.1, SH3GL1P2, NPY4R2, STRN3, RP11-536P16.5, HLA-DOA, ABCB7, SLC16A5, TGFBR1, TIAL1, ZNF559, AC132008.1, AC093084.1, RO60, PAN3, ZNF280A, PLBD1, PAFAH1B2,
CD46P1, NAALADL2, CYCSP2, FSBP, RP11-217O12.1, ZNF286A, NLRP2B, ENO1, BNIP3P22, HBP1, SBNO1, SERINC5, UBE2CP3, DEPDC4, RPL7P60, AASS, TPCN2, CFAP144, EEF1A1, SLX4IP, MTND6P18, ATP5MC2, ARID2, SKA1, RPL15,
EIF4E, CTD-2054N24.1, CEACAM6, C9orf72, ERAL1, GS1-124K5.2, TMEM170A, OR2H5P, RPS10P21, FASTKD5, IMPACT, SLC4A9, RP11-139F4.2, WEE1, KRT77, RPS2P44, CTSK, JAK3, RP11-746P2.6, MTCO1P14, PGM5, DDX6P2, CLUHP10, ZKSCAN3, TXLNGY

Transcription factor: MYF6 (myogenic factor 6)
